Organism: Homo sapiens
Source: Harmonizome dataset GO Molecular Function Annotations 2025
Set type: molecular function
Association: gene-molecular function associations from curated gene annotations
Measurement: association by literature curation

Genes (1237):
ZNF169, ZNF354A, ZNF584, ZNF680, PITX1, TCF12, GFI1, ZNF789, DMTF1, PRDM5, ZBTB26, ZNF565, ZNF571, ZNF527, NR2F1, TEAD1, TFAP2E, ZNF461, ZFPM1, CDX2, ZNF446, ONECUT1, BATF, STAT1, MIA3,
HIC2, SAFB, NR5A2, RPS3, IRX4, ZNF197, FOXL2, ZNF341, LHX4, ZNF567, ZNF284, HOXB6, RBPJ, CRX, NFATC1, TCF7L1, VDR, LOC122539214, NKX6-2, CASZ1, POU5F1B, FOXF2, NKX3-1, ZNF728, HES3,
MYCN, USF1, HOXA10, NACC2, CIC, NKX1-2, JUN, STAT5B, ZNF81, ATF7, ZNF331, ZNF597, TBX19, MXD1, DUX4, ZBTB41, ZNF837, MEOX2, DNMT3A, TFAP2C, KLF17, HOXA5, ZNF718, ZNF420, BCL11A,
PRDM11, SLC25A37, SARS1, OGG1, ZNF57, SMAD9, ZNF610, HINFP, ZNF879, GZF1, ETV1, ZNF749, FOXJ1, ZNF134, FOXB1, MAF, TGIF1, ACTN4, NFKB2, TPRX2, FOXD4L5, HOXC11, MEF2B, ZNF665, EMX2,
ZNF536, PROX2, SP9, ZNF281, ESR1, HOXA9, ZNF449, ZNF713, ZNF613, EN2, ZNF275, DMBX1, PITX3, ZNF586, IKZF3, TFCP2L1, ZFP82, ZNF501, NFYB, PAX1, ZNF75D, KLF8, GRHL2, NKX6-1, ZNF254,
GRHL1, MYC, ZNF146, ETS2, HOXC13, SOX2, RUNX1, FOXP1, ZNF704, ZNF76, SOX10, ZNF639, ZBTB14, HOXD10, ZNF337, TBX2, EMX1, IRF3, SATB2, FOXL3, OTX2, ZSCAN20, ZNF616, RFX6, ZNF543,
GFI1B, ZNF280A, ZNF627, NFATC4, NR5A1, IRF1, ZFP37, POU3F1, ZNF551, ZNF324B, RFX8, GTF2B, GLI1, HOXB1, TBPL1, ZBTB7B, LEUTX, CREB3L4, ZNF253, ZNF774, PHOX2B, IRX1, NR2F2, GMEB1, DLX3,
IRF8, IRF6, MGA, ERG, ZNF443, ZNF580, ZBED2, CEBPG, MSX2, HOXA4, ZNF404, ZNF177, TCF21, TET1, ZNF569, TFDP2, MACROH2A1, CPHXL2, ZFHX2, RFX7, ZNF775, RORC, ZNF764, ONECUT2, ZNF90,
IRX3, AREG, ZNF587, ZNF865, TFAP2B, SNAI1, ZNF678, THAP11, IRF4, ZNF791, ZNF516, SKOR2, KLF2, DLX6, ZNF506, ZBTB48, PLAG1, HOXA6, HDAC6, BATF3, KDM6A, FEZF1, ZNF454, NR2E1, ZNF716,
ZNF394, ZNF358, RARB, PAX8, ZNF354C, FOXM1, ZIC1, E2F7, NR4A2, DRGX, POU3F4, PITX2, ZNF92, STAT5A, SMAD3, ZNF329, GATA1, POU2F2, RELB, HOXB8, ZNF286A, PRDM16, RNASEH2A, ZNF490, ZFP69B,
ZNF480, ZNF572, BSX, NKX3-2, RAX, ZKSCAN7, SNAI2, FOXD1, ZNF211, ZNF823, RORA, NR1H2, NTN3, OTP, ATF5, ZNF560, ZNF302, ZNF280B, BARX1, OVOL2, SOX11, MXD3, SMAD1, DUX5, ZKSCAN4,
INSM1, CREB3L3, SIX4, MTA1, NFX1, TBX6, FOXQ1, CEBPA, PROX1, CREBRF, ZFP41, DMRT2, ZNF740, FOXP3, NRIP1, KLF16, LHX3, SMIM44, ZNF625, ZSCAN26, PRRX2, SOX4, IRX5, ZNF17, ZKSCAN2,
NFIL3, ZFHX4, ZSCAN1, TAF1, MSX1, SP4, ZNF66, ZNF677, POU5F1, ATF3, RFX5, ZNF559, PASD1, ELF4, HOXB5, ZNF367, ZNF772, CALCOCO1, PAX9, PBX2, ZNF483, ELOF1, ZFAT, ZNF784, ZNF628,
ZNF77, DACH1, ZNF705B, ZNF133, SCRT2, TBX18, HOXA2, SOX21, ZNF705D, ZFP69, ST18, ZGPAT, ELK4, FOXS1, ZNF564, ZNF875, DAND5, ZNF853, NOTO, NRL, MLXIP, DMRTA2, NHLH2, ATF6B, TET3,
ASCL2, IKZF2, ZNF689, ZNF529, ZNF74, RAX2, SIM2, ZNF649, ZNF142, ZNF724, BCL11B, HDX, EGR3, LNC-LBCS, ZNF746, ZNF669, ZNF263, HSF2, ZNF707, TBP, RUVBL2, PRDM15, BHLHA9, FOXP4, FOXC2,
ZSCAN32, GABPA, ZFP14, VAX1, DLX4, PROP1, HIVEP2, FOXK2, FOXL1, BBX, SOX5, HAND1, SOX18, ZNF577, ZNF205, LMX1B, ASCL3, ZNF398, SOX6, ZNF780B, EGR2, FOXD4L4, ZNF181, SIX5, ZNF692,
ZNF735, JDP2, TFE3, SOX17, NKX2-6, HOXA7, ZNF696, ZNF135, REST, MEIS2, ZEB2, ZNF607, DUXB, ZNF418, ZNF433, SIX1, LHX5, MYNN, SPIB, ZNF436, GSC, TBX15, ZNF737, HOXC8, HMGA1,
LMX1A, HELT, MUC1, WT1, DHX9, ZNF280D, TBX10, HOXD1, ZNF174, ZFHX3, HOXD13, RBAK-RBAKDN, KLF11, ZNF589, ZNF705A, ZBTB11, ZNF517, ZNF486, FOXE1, PURG, TP53, RBL1, SNAPC4, VSX2, HOXD8,
NFIA, ZNF148, HOXD11, SOX12, NR1H3, TCF23, GATA4, HOXA1, GDNF, ZNF416, ZNF382, ZNF844, ZSCAN10, ISL1, THRAP3, ALX1, E2F4, E2F5, KDM6B, ZNF566, TBX4, NPAS2, HNF4G, MYCL, ZNF614,
ZNF423, SREBF1, MYT1, ZNF23, ZNF561, NR2F6, ZNF431, ETS1, ETV4, ZNF93, ARGFX, ZNF691, MAFA, POU4F2, GMEB2, HOXB7, ZBTB8A, KLF15, ZNF444, ZNF880, ZNF778, MXD4, JUND, EVX1, SOX9,
ZNF546, MKX, ZNF34, FOXD3, FOXJ3, ZNF619, NKX2-5, TAL2, RHOXF1, SOX3, ZNF124, VAX2, SALL2, ZNF878, DUXA, ZNF391, MEF2D, ZNF347, HES4, SKI, ZSCAN30, ZFP30, TFAP2D, ZFP2, ASCL5,
NFYC, ZNF530, RB1, ZNF611, ZNF709, PEG3, HSF4, ESR2, HDAC5, ZNF492, SRY, ZFP1, ZNF75A, ZNF19, RFX2, UTY, ZNF514, ZBTB49, KLF6, ASCL4, CREB1, FOXI1, FOXD4L1, BMAL2, ZNF221,
SPI1, GATA3, ZNF556, ZNF487, ZNF621, MACROH2A2, NSD1, ZIK1, ZNF8, MXI1, ZSCAN16, RBMX, ZNF568, TFAP2A, ZNF467, PLAGL1, RUNX2, ZNF10, CREM, ZNF69, HOXB13, SP5, TFDP1, ZNF883, GLIS1,
FOXA3, NFE2L2, ZNF83, ZNF180, NFATC3, THRB, SP2, SOX13, ZBTB43, ZNF540, ZNF570, POU6F1, TOP1, DMRTC2, STAT2, ZNF581, TWIST2, ZNF248, TCFL5, ZNF71, FOXI3, ZNF624, LHX9, PPARA, EBF3,
PHOX2A, ZNF440, NPAS1, TEF, PAX7, EGR1, ZNF217, ZNF85, SATB1, ZNF114, ZNF595, TFDP3, HLF, LHX8, CUX1, ZNF79, SP3, ZNF623, ZBTB7A, CCAR1, ZNF470, ZNF14, ZNF280C, ZSCAN5A, ZNF419,
MAFF, TCF7, ZNF670, ZSCAN18, ZNF296, ZNF554, ZNF732, ZNF573, MLXIPL, FOSL1, LYL1, ZNF121, ZNF695, ZNF768, CDC5L, EBF2, DUX1, ZBTB38, MESP1, ZNF417, ZNF860, HOXB3, MITF, ZNF136, OTX1,
ZNF396, ZNF550, ZNF888, ZNF519, ZNF892, ZNF257, HMX1, ZNF12, TFEB, ZNF215, SIM1, ZNF256, VENTX, ZNF763, MEF2C, ZFP42, ZNF429, SP8, EPAS1, DUX3, RBPJL, ZSCAN4, BARHL2, OSR1, TBX21,
ZNF311, ZNF3, TCF15, SNAI3, PTF1A, HOXA3, ZNF662, MYF6, NANOG, GATA5, HMX3, POU1F1, HBP1, LHX2, NFE2L3, TBX22, PRDM14, ZNF132, ZNF835, ETV7, HIF3A, HOXD4, ZNF410, ZNF667, ZNF273,
RXRB, HEYL, ZNF80, ZNF761, ZNF799, HNF1B, ZNF552, ZNF500, PBX1, CCDC169-SOHLH2, ZNF212, ZNF497, ZNF425, NKX2-4, POU5F2, ESX1, KLF18, ZNF250, ZNF829, ZBTB10, THAP1, LOC124905412, ZFY, MYBL2, E2F6,
PATZ1, STAT6, ZNF383, ZNF766, IKZF5, BATF2, ATF6, NTN1, ZNF805, FOXK1, PURA, ZNF395, FOXA2, NR2E3, PRDM1, ZNF723, SOX14, ZBTB25, NFE2, ZNF32, ZNF239, TCF24, IKZF1, MAFG, ZNF100,
BCL6, NFKB1, ZNF641, HSF1, ZNF700, MNT, ZBTB32, E2F3, LEF1, PPARD, NFE2L1, NLRC5, ZNF547, PAX4, ZNF324, ZNF415, ZNF397, ZNF711, PAX5, KLF12, SCRT1, ZBED1, ZBTB33, FOXB2, HOXD3,
POU3F2, SREBF2, FOXA1, KLF3, NEUROG3, NKX2-2, ZKSCAN3, ZEB1, BARHL1, GLI2, ZBED4, HMX2, REL, ZNF260, ANHX, ZNF790, YY1, SIX6, ZNF727, MYF5, ZSCAN23, PAX2, ZNF202, ZNF354B, PER1,
ZNF684, ZNF664, PGR, ZNF555, STAT4, ONECUT3, ZFP92, HAND2, FERD3L, ZNF578, ZNF682, ZNF184, ZNF30, ZNF430, SNAPC3, GSX1, MYBL1, ZNF683, RELA, ZNF138, ZNF7, POU3F3, ZNF141, NKX2-3, ZNF320,
EVX2, ZNF750, HNRNPU, ZNF44, DMRTB1, FOXI2, VEZF1, FOXF1, HESX1, ZNF18, NRF1, PAX6, FOXD2, ZSCAN29, FOXJ2, ZSCAN12, ZNF852, MED8, MEF2A, ZNF671, ZNF300, NR3C1, ZNF512B, ZNF37A, LHX6,
HDAC4, ZNF528, HOXB4, ETV5, ZNF648, MIXL1, ZNF362, INSM2, ZNF793, HHEX, BMAL1, TCF7L2, ZNF442, ZNF460, PAX3, FOXO3, ZNF780A, ZSCAN25, NR4A1, ZNF675, SCX, GATA2, NACC1, IRF2, GLI4,
ZNF891, ZNF485, TFAP4, RFXAP, IRX2, HES2, BARX2, ZNF479, PRDM4, DLX5, AEBP1, ZFP90, ZNF730, PRDM2, ZKSCAN8, MYB, ZIC4, HOXC4, HOXB9, SLC2A4RG, ZNF563, ZSCAN2, HEY1, ZNF334, ZNF266,
ZNF491, MYOG, ZFP57, NKX1-1, ZNF251, FOXO3B, POU6F2, ZNF287, ZNF575, BHLHE41, SOX8, DLX2, ATF4, IRF9, NFIB, TEAD2, SMAD2, POU2F3, ZBTB6, MAFB, SKIL, GLIS2, ZNF322, ZFX, ZNF646,
HOXC9, ZNF283, CEBPD, ZSCAN5B, SP6, TFCP2, ZNF189, ZIM3, TFEC, DDIT3, CEBPB, RARA, NR2C2, MYOD1, DACH2, IRF5, CC2D1A, ZNF660, E2F1, GATA6, FOXC1, RARG, STOX2, ZBTB20, ZFP28,
CLOCK, ZBTB22, NPAS4, NKX2-1, ZNF548, ZNF496, FOXE3, TBX3, ZNF557, CUX2, ZNF785, NFATC2, ZNF816, MAZ, KLF1, MESP2, FOXP2, TAL1, GSC2, ALX3, FOXO1, NPAS3, ZNF25, TEAD3, RHOXF2,
EGR4, ZNF699, ZNF792, ZNF644, HOXB2, BRIP1, NOBOX, CC2D1B, ZBTB34, ISX, HEY2, OVOL3, HIVEP1, NKX6-3, GBX2, BCL6B, ZNF736, BPTF, ZNF701, AIRE, DPRX, DMRT3, E4F1, ZNF28, GLI3,
NR1D2, ASCL1, FOXD4, ZNF549, CTCFL, HSD17B4, DHX36, ZNF154, ZBTB45, DSCAM, ZNF582, ZNF471, ALX4, ZNF165, BHLHE40, ZFP3, USF2, H3-3B, ZNF345, ZBTB37, ZNF502, ZNF70, ENO1, DMRTC1, KCNIP3,
ZBTB16, RUNX3, SMAD4, E2F8, XBP1, GRHL3, ZNF236, KCNH8, SOX30, ETV6, SP7, SKOR1, BACH2, NR2C1, ESRRB, ZBTB17, ZNF534, ZBTB2, TBXT, KLF10, SOX1, ZNF620, NFIX, GCM2, ZSCAN5C,
ZNF366, DLX1, E2F2, ZNF710, TBR1, DMRT1, ZBTB4, LHX1, ZNF777, LITAF, HIVEP3, FIGLA, HIF1A, CDX4, GTF2A1, ZSCAN22, WBP2, NANOGP8, ZBTB9, ZNF558, ZIC3, ZNF101, ZNF846, RREB1, ZNF24,
ZKSCAN1, IRX6, ARNT2, HNF1A, EOMES, SMAD5, NR4A3, DEAF1, ZNF219, ZNF16, WIZ, ZBTB35, POU4F3, RFX1, IKZF4, ZNF143, SRF, ZNF213, ZBTB24, HOXC10, KLF13, MZF1, OVOL1, SOX7, PURB,
NKRF, RHOXF2B, MAX, ZBTB39, GTF2IRD1, ZSCAN9, ZKSCAN5, CIART, ZNF705G, ZNF98, ZNF441, HOXD9, CEBPE, ZNF232, ZNF813, ZBTB12, HES7, ZNF679, TBX1, ARX, ZNF117, ZNF630, ZNF583, FOSL2, STOX1,
TBX20, TRPS1, CPHXL, RFX3, ZNF350, RFX4, HOXA11, NR1I3, ZNF626, ZNF681, ZSCAN21, ZNF765, TBX5, HOXC6, ZIC5, ZNF714, KLF7, POU2F1, ZNF343, ZNF562, CDX1, NFAT5, PPARG, ZIC2, SOX15,
SIX3, ZNF317, ZNF35, RORB, RBL2, ZNF274, GCM1, FOS, LRRFIP1, THRA, ZNF160, H2AZ1, MAFK, TEAD4, FOXD4L6, STAT3, RFXANK, ZNF697, POU4F1, SIX2, FOXD4L3, IRF7, MYPOP, HDAC1, HES6,
FOXO4, GBX1, NFYA, ZNF426, RXRA, PDHX, TP63, KLF14, EEF1D, KLF4, HOXA13, MSGN1, FOXO6, NHLH1, CTCF, TP73, DMRTA1, ZNF676, NR1H4, ZNF821, ZBTB5, ZNF175, ZNF599, ZNF524, USF3,
PRRX1, NFXL1, YY2, ZNF776, ZNF335, NR1D1, ZNF333, FOSB, MECOM, EBF1, ZNF140, ZBTB7C, ZBTB1, ZNF587B, NKX2-8, EHF, PEDS1, MEOX1, ZNF439, EN1, ZNF195, ZNF304, GLIS3, ZNF674, KLF9,
KLF5, ZNF773, HOXC5, HES5, EBF4, TWIST1, ZNF596, UBP1, ADNP, OSR2, NR1I2, ZNF655

Gene set: RNA polymerase II transcription regulatory region sequence-specific DNA binding
Link: http://amigo.geneontology.org/amigo/term/GO:0000977
